# LPPG:FO 2-phospho-L-lactate transferase activity

Organism: Saccharomyces cerevisiae S288C
Source: Gene Ontology annotations
Aspect: molecular function
Evidence codes: IEA electronic annotation

Catalysis of the reaction: 7,8-didemethyl-8-hydroxy-5-deazariboflavin + lactyl-2-diphospho-5'-guanosine = coenzyme F420-0 + GMP.

Genes annotated directly (1):
- YNL011C (uncharacterized protein): enables, IEA

Identifier: GO:0043743
Parent terms: is a phosphotransferase activity, alcohol group as acceptor
